# Pilocytic Astrocytoma

Organism: Homo sapiens
Source: Harmonizome dataset DisGeNET Gene-Disease Associations
Set type: disease
Association: gene-disease associations curated from genetic association studies
Measurement: genetic association by data aggregation from genome-wide association and other genetic association studies

An astrocytoma that is characterized by cells that look like fibers when viewed under a microscope and is located_in the brain. (Human Disease Ontology, DOID_4851)

Genes (160):
RPSA, PCNA, PIK3CG, KRAS, ZHX2, GRAP2, CRK, MAPK8, OLIG2, PIK3CB, CD34, FLCN, MVP, TTF1, ABCB1, PRDX5, TP53, ADM, FLT1, PIK3CD, ERBB3, LGALS3, RAMP2, HGF, PMP22,
MPRIP, PNKP, PIK3CA, MMP9, TNR, PTPN11, HIPK2, NCOA3, GIT2, AQP1, MIB1, MMP3, IGF2BP3, AIMP2, NKX2-1, MATN2, ATP23, FAM131B, TARDBP, ETV5, S100B, PTPRA, SST, TIMP1, MYB,
VEGFA, LATS2, KIAA1549, IL13RA2, ERBB2, ETV1, GCLC, RASA1, KDR, HES1, RAMP3, NDRG1, FN1, PBX3, LHX9, ABCC3, MGMT, GTF2I, LGI1, IL1B, ATRX, COL18A1, CDKN2A, SMARCB1, KIT,
AQP4, PXMP2, DCLK3, FGFR1, MAPK1, ARHGAP24, HEY2, ATP6V0A4, GSTP1, SGSM3, PARP1, TP73, EPHB2, DACT2, SNAI2, SDHA, ASPRV1, GFAP, IDH1, RAF1, PTPRZ1, NR2E1, COL2A1, PTEN, NDUFS7,
ONECUT2, COL1A1, ZAR1, HIF1A, PROM1, TBC1D9, ERBB4, ESR2, AKAP12, MKI67, VPS51, NOTCH1, AKT1, CTSL, HRAS, SAGE1, TXN, SOCS3, AR, SOX2, AZIN2, POLDIP2, LATS1, IMP3, PHF20,
ALDH1L1, MET, ZEB1, ANGPT2, NTRK2, FABP7, MAP2K7, RNASE3, CD63, NF1, ESR1, TWIST1, MAPK14, ACVR1, DLL3, GOLPH3, SOX10, CD99, FGFR3, RNF19A, HEY1, CIT, GADL1, DCX, AHSA1,
GLB1, TIMP4, S100A1, IDH2, EGFR, TYROBP, BRAF, NOTCH2, LRP1, APOD

Link: https://www.disgenet.org/browser/0/1/0/C0334583
